Transcription factor: ZNF416 (zinc finger protein 416)
Species: Homo sapiens
Database: ChEA3 tissue library, liver
Content: genes co-expressed with the factor in samples of this tissue

Co-expressed genes (300):
ZNF256, SMARCAL1, DDX20, ZNF17, ZNF134, ZSCAN12, CTD-2331H12.5, ZNF530, SLC37A3, CCDC160, ACTR1A, PGBD1, GAPDHP52, GZF1, FAM199X, XRCC5, ZNF132, ZNF304, ELOCP19, ZNF607, ZIK1, CCNJ, ZNF468, XRCC6, POLR3F,
ACTR8, ZSCAN20, SPART, RIC8A, CSTF2, EEF1B2P3, CSNK2A1, POLR2B, ANKRD42, CHPF2, PRSS44P, DDB1, RFXAP, TBL2, RP11-428P16.2, ZNF543, COPB2, ZCCHC3, ZNF211, TBC1D20, PITX3, TAF5, DMRTC1, RP11-392E22.3, TRIM6,
FZD7, RPL5P21, TMEM240, GALNT7, AC108448.2, NKRF, LL0XNC01-240C2.1, MSANTD4, CLP1, ZBTB9, SMG8, RP11-366M4.11, CTC-360J11.4, CCT6A, ZNF197, RP4-706A16.3, NUP133, ZNF845, ZNF79, GLMN, ZNF35, CNN2P9, SNX32, ZNF614, ZFP69B,
RGS9BP, ZBED4, FAR1, SPRTN, CDV3, PPP1R2P6, DESI2, HNRNPA1P63, NRAS, UBE2V1P11, RPL39P34, AC009474.2, CCDC136, PRKCI, AC108463.2, CNOT11, SAMTOR, DHX32, CRNKL1, FAF2, ZNF229, ABCF2, RPSAP61, YKT6, KDM1A,
APBB1, ZDHHC7, CCT4, IPPK, RAMACL, OR4F8P, ZNF222, C22orf23, RAB3GAP1, VN1R81P, ZSCAN12P1, PHF5A, TCP1, SLC9A6, MKRN2, IQCB1, SCRN1, AP000349.1, AP000349.2, LIN9, ATXN7L3, ZNF816, SLC39A10, LHFPL2, RP11-700P18.2,
AREL1, RP11-419N10.5, C10orf88, ACLY, U51561.1, BTNL2, TMEM237, FCF1P2, SLC25A36, AC006195.2, RP11-63K6.4, SOX15, CSRNP2, KAZALD1, ZSCAN1, PHKA1, C20orf202, SPTLC1, RPL3P13, TMSB15B, SKA1, NUP205, RP11-20O24.4, ZNF286A, TMSB4XP1,
OVOL2, CCL1, EIF4BP4, GGTLC1, IGF2BP2, PPP2R3A, CREB3L2, EPRS1, SF3B2, GNPDA1, ZNF702P, RGS20, LRRC41, ZNF547, HDAC2, RP11-26H16.4, TPT1P6, FKBP10, UBE2Q2, ANKIB1, OSBPL3, RP11-146F11.2, RP11-357K9.2, HACD1, LRRC59,
CHST10, DBIP2, IMPDH2, CBX1, PDCL, NSMAF, GYG1, EIF4H, NUDT4B, NUDT4P2, ILF2, RP11-746M1.8, RP11-46A10.6, ZNF195, ATP7A, AEN, IGF2BP3, TRIM32, FAM218A, POP1, AC079325.5, HMGA1P5, TXNP5, ZNF14, XPOT,
BRAFP1, MARS1, ZNF137P, RP11-585F1.8, DNAI3, EEF1G, BCAS2P1, PFN2, GLRB, DDX1, KAT5, ZNF629, CDK16, RP11-152F13.10, LDHAL6DP, CCDC6, RPL7AP10, RAB23, ZNF28, C4orf46, SPATA32, TDG, HFM1, AC092610.12, SLC7A6OS,
BBS7, PSMD13, AC006026.1, ZKSCAN5, ESX1, ZUP1, USP32P3, PISD, NUP93, AC084219.2, RBM22, IL12A, IARS1, CKAP4, G3BP2, RPSA, ICMT, SMARCA5, ZNF805, ZNF45, TOPBP1, MRRFP1, RP11-51L5.2, OR1F12P, EIF4G2,
DDOST, HOMER1, PPP1CC, ALDH18A1, MAP2K4P1, ST13P13, AP2B1, HSF2, FKBPL, ZNF551, CH17-124M20.1, KTI12, DCLRE1CP1, ADRA1D, ATP6AP2, PHF23, ZKSCAN2, PSMD2, CTBP2, VN1R51P, LRRC1, ETF1, DGKZP1, HPS6, WDR82,
VPS35, CCT8, EXD2, FTSJ1, LRRC56, IGF2BP1, KDM5B, MAPRE1, DNAJC13, SLC35F2, NOMO1, COPB1, VCP, RPL6, HNRNPC, RP11-75A9.3, ATF4, BCAT1, RHOBTB2, CABCOCO1, AC079741.2, ATP5MC2P4, NAP1L4P1, ZDHHC5, NOLC1
